# NR1H2 (nuclear receptor subfamily 1 group H member 2)

Organism: Homo sapiens
Source: ChEA3, ReMap ChIP-seq library
Content: genes near the strongest ChIP-seq peaks of the factor, merged over experiments

Putative targets (1446):
HOXB3, HOXB6, HOXB5, HOXB8, HOXB4, HOXB9, MIR10A, RBCK1, MIR21, MIR4492, HOXB-AS4, RNU6-450P, MIR196B, HOXA10-AS, NEAT1, MIR661, UPK2, HOXA9, BCL9L, CIRBP, MIR196A1, HOXA7, MIDN, HOXA3, HOXB7,
HOXA10, HOXA6, ERRFI1, MIR612, HES1, HOXA5, TRIB3, PTOV1-AS2, RN7SL688P, CRACR2B, HOXA11-AS, CD151, FTH1, HOXA11, MIR4749, MALAT1, ATP5F1D, CIRBP-AS1, PNPLA2, MIR200B, RN7SL215P, KLF6, EPHA2, PTOV1-AS1, MIR200A,
C19orf33, LINC01342, MIR4530, ZFP36, MIR6738, PTOV1, MIR429, TRNP1, KRT18, POLR2L, RN7SKP150, TSPAN4, MUC5AC, PLEKHG2, KRT8, SLC2A1-DT, SLC2A1, MGAT4B, FASN, CBARP, POLD4, CASC19, SQSTM1, SNORA52, KLF5,
HOXA4, RN7SKP239, CTDNEP1, DUS1L, ELP5, PIDD1, RPLP2, HOXA-AS3, FLNA, FAM174C, TBC1D17, AGRN, TTLL10, PNKP, CLCF1, AKT1S1, YIF1B, GABARAP, RNF223, EMD, H2AC7, H2BC7, BCL3, TNRC18, H3C4,
ELF3-AS1, PHF23, H4C5, TENT5B, SDC4, UBC, KCNK6, MIR5188, RXFP4, AHNAK, CLDN7, GET4, MIR33B, MIR6777, MIR6747, CBX4, SLC1A5, SSPN, IRF2BP2, ANKRD40, MIR8085, EEF1G, BHLHE41, TM4SF1, TM4SF1-AS1,
H4C4, TRIB1, METTL27, DVL2, AREG, PYGB, ELF3, MKNK2, MAT2A, MIR3189, HOTTIP, H4C8, ACTN4, MIR6727, SCYL1, GDF15, TALDO1, MIR4638, TRIM41, TRAF4, MAFK, JUNB, ACAP3, H2BC8, MIR5684,
H2AC8, MIR31, MIR6835, SLC25A22, NRSN2-AS1, ARMC7, USP3, MIR23A, SLC16A5, BEST1, MIR27A, MIR24-2, TTLL10-AS1, HOXA13, PUSL1, SREBF1, RPL10, S100P, LINC00184, PANO1, BTBD2, MED29, PHPT1, SYS1, HMGA1,
PAF1, TLCD1, MAMDC4, CXCR5, INTS11, CPTP, AJM1, LINC01977, LINC01714, LINC02086, MIR29B1, NRSN2, ACTG1, NEK8, MIR4284, MIR1229, SYS1-DBNDD2, RHOF, SMIM29, ABALON, MIR4750, LINC02481, NR1D1, TMEM184A, FOSL2,
LINC01089, EME2, MRPS34, DLGAP1-AS2, CLDN9, MIR3619, MIR29A, GTPBP2, LINC01348, PPDPF, VEGFA, SETD1B, LINC00880, NME3, MAD2L1BP, ATXN1, LINC00592, LINC02874, HEXB, TAS1R3, ID1, EEF1A1, H3C6, ENC1, PTK6,
SNORD4B, H2BC10, RNU1-7P, GALK1, DUSP1, FSCN2, SNORD42A, H3C8, KRT80, BCL2L1, ZBTB7A, TNFRSF12A, CEBPB, CEBPB-AS1, TXNIP, ABTB2, MIR3193, MIR6740, CLDN6, OLMALINC, TNFRSF6B, MIRLET7A3, SNORD4A, SCD, MIR31HG,
GCNT3, NUBP2, MIR4763, RNF43, MIRLET7B, MIR1225, ETS2, SNORD96A, PARD6B, MAPK11, ACBD4, THOC6, PLCD3, CKS1B, HCFC1R1, SHC1, IRF3, MIR4258, EIF1, BCL2L12, CCDC85B, MIR324, FIBP, SIGIRR, MIR4738,
NIBAN2, STX1A, UNK, CBX3, EFNA2, RNY1P8, KHDC4, SNORD95, CEND1, TMBIM1, S100A10, CBLC, HNRNPA2B1, ABCC3, KRT7, DEAF1, LTBP3, MIR657, PRMT1, TM4SF4, NAB2, SNORD42B, TRIM7, LENEP, SULT2B1,
SERPINB1, SLC25A25-AS1, MIR3065, FLAD1, NANOS3, RNA5SP396, DLGAP1-AS1, JUP, MRFAP1L1, H3-3B, ECH1, HOXA-AS2, CTSW, NEMP1, MIR6872, SNORA70, SLC3A2, SNHG1, TUT1, FOXF2-DT, SNORD25, ENO3, EHF, SNORD26, PFN1,
RAD9A, SNORD27, MIR4292, ZBTB7B, SNORD28, RPL23A, MYEOV, LSMEM2, PRDX2, MIR6513, HEXIM1, SNORD30, PTGES2, SPHK2, RPL18, PTGES2-DT, ITGA3, TNFRSF1A, SNORD22, HOXB-AS2, SYT5, SEMA3B, H1-3, FOXQ1, SEMA3B-AS1,
EFEMP2, FOSL1, RNU6-927P, ACSL5, RN7SL391P, H2BC6, RECQL4, LINC02205, LRRC14, GPRC5A, SACK1E, RNU6-384P, RNU7-195P, ISG15, S100A5, H3C2, EEIG1, B4GALT5, ST3GAL1, LRRC25, RAB34, P4HB, PLK2, SAE1, H2AC4,
LINC00659, PLEKHG6, SLC38A2, GAPLINC, MIR5088, TAGLN2, ARHGDIA, NQO2, LINC01011, ZC3H4, KDM6B, MIR6808, H4C2, HES4, S100A3, MYL6, S100A4, H2BC15, DLG4, PCYT2, CFL1, SLC2A4, ZGPAT, H2AC15, H1-5,
H4C12, MIR4645, S100A6, LINC01818, LTC4S, JUN, MYL6B, H3C11, MIR7111, JUN-DT, RACK1, ARFRP1, MTAP, C1orf159, CATSPERG, PYGO2, MIR1250, MCM7, AP4M1, SEMA4A, LCN2, CNPY4, H2AC16, H4C13, RFNG,
TAF6, GATD1, RNU6-1238P, H4C6, ZNRD2-DT, ZNRD2, LAMA5, JMJD8, SLC25A11, IER2, NPB, STX10, TMEM88, CCDC106, GDPGP1, WDR24, MIR4648, RNF167, H2AC14, GPRC5C, H2BC14, CIB1, HNRNPAB, FBXL16, METRN,
BLOC1S4, H4C11, GGCX, PSMG3-AS1, VAMP8, SIRT7, VASP, DDIT4-AS1, H2BC3, PKP3, STUB1, H3C10, MIR6775, LINC01273, MUS81, FAM89B, SLC33A2, FAM3A, SPACA4, RN7SL734P, ZNF581, ZNF580, RPS16, RPL10A, HM13-AS1,
TSKU, LRRC24, IKBKG, ADM5, ACP2, RNA5SP448, LGALS4, H3C3, SUPT5H, MIR6827, KRT19, KRT7-AS, NRARP, NR1H3, HNRNPL, CEACAM19, DDIT4, MAFG, H2AC13, MILIP, H2BC9, ANAPC11, H2BC5, ZMYND8, LASP1,
H3C7, ALYREF, H2BC13, EDF1, ADRM1, GPS1, KRT15, H4C7, MIR6800, PSMG3, CYB5D1, NOXO1, GFER, COXFA4L2, CAPN2, SRMS, LYPLA2, ERMP1, RDH5, ADAP1, IFNGR1, GSK3A, BOLA1, H2AC21, HOXA2,
H2AC20, ZFP36L2, MBLAC1, RARA, H4C1, MIR106B, H2BC21, FNDC11, MIR93, SYNGR3, WDR74, RNU2-2, LINC02038, CPT1C, MIR25, KRT86, ANTKMT, RHBDL1, MIR6088, S100A2, C1orf116, RNASEH2A, GALE, EHBP1L1, VSIG2,
BBLN, C8orf82, H1-4, LINC01126, CD63, MIR6726, SNTB1, TBL3, EHD1, ACADVL, DBP, H3C1, MRNIP, MIR192, MIR194-2, PTPRH, RN7SL265P, SNORA73B, RNU4-10P, DDX47, TTC6, PHLDA1, ITGA6, MNT, PTP4A2,
PFKFB2, ANXA1, FOXA1, FOS, CARINH, PTPRCAP, BMF-AS1, SNORA73A, ROCK2, EREG, MAPK12, CSNK1D, SERPINB6, MIR194-2HG, MTA2, RPS21, C6orf132, SPSB3, TANK, CORO1B, RHOT2, MSL1, FBXO32, LAMA5-AS1, PRSS22,
ZNF784, PNKD, IFRD2, LINC02399, AMOTL2, AAMP, RNF151, GPT, NFKBIZ, ZC3H10, ESYT1, HJV, DNAAF3, RPS6KB2-AS1, SRSF10, SNHG3, LINC00881, RCC1, SSH3, BICDL3P, CD55, SNORA78, ITGA7, AMIGO2, PCED1B,
SNHG9, BLOC1S1, RPS2, SPINT1-AS1, RPL41, NFS1, DNASE1L2, MAML3, ROMO1, SMG7, SMG7-AS1, ADM, MIR5702, ERF, BORCS6, SPINT1, MRPL49, ZNHIT2, DHRS3, FAU, WDR90, AMPD3, ITGB6, E4F1, PBXIP1,
IGFALS, MYOF, RHOV, TLE3, RN7SL197P, LINC01962, CDC42EP4, TMSB4X, PPP1R27, NHSL3, HEXIM2, U2AF2, RN7SL329P, ASAP2, BICDL2, CFAP45, DPM2, SNORA64, MIR6510, MIR4259, ANXA2, INF2, PROCA1, RARA-AS1, FTL,
RTN2, TMEM270, COPS6, ESAM, H1-1, SNORA10, MADD, MIR4758, ITPKA, CAPZA2, LUC7L3, HAGHL, CCDC78, NAIF1, SLC25A25, SHMT2, H2AC6, GREP1, TOR4A, ZNF598, SHH, H2BC4, H1-2, NPW, HMGN4,
G6PD, LINC02482, SCOC, CABP4, LAMB3, MIR6784, GPR152, SMIM5, MIR6076, NT5C, TOB1, MIR4710, DNAJC30, SNORD83B, RNU6-2, TMEM259, ELOVL1, CXCL2, PNRC2, PA2G4, MCRIP1, RN7SL126P, SCEL, TM7SF2, DVL1,
TBC1D10C, CNN2, GRB7, SFR1, BUD23, BACH1, CYP1B1, WEE1, MIR616, DDIT3, TOB1-AS1, LINC00189, MIR6734, MBD6, AURKB, RN7SL219P, SPAG7, MIR6750, SMAD3, PPM1N, PIM3, LTBR, RNU6-1248P, MIR6730, ZNF865,
GASAL1, RPL23, STX5, IFNE, MIR6821, RNPEPL1, SNORD83A, CEACAM16, ZNF526, RNU6-1243P, DEDD2, GP1BA, LIPH, RSPH9, PPP1R14B, BAIAP2L1, GNG12-AS1, HSPB1, MIR3918, TAFAZZIN, SNORA14A, CGN, MIR6751, BMF, TRIP10,
SNORA21, ANKMY1, ABHD11, GAST, DUSP6, H3C12, LINC01186, WBP2, MCRIP2, H2AC17, PPP1R13L, LINC00886, SLC35A2, RN7SL541P, POLR1G, GPR108, MIR6787, FKBP2, C11orf68, METTL26, MIR6732, GRHL2, MIR4321, PLCB3, H2BC17,
DRAP1, DNASE1L1, NDUFB10, ZNF608, MBNL1-AS1, P3H4, SERINC2, NTHL1, ANXA2R, GNG12, TCF7L2, FKBP10, DBN1, MBNL2, AMH, PGP, MIR6511B1, XBP1, GRIN3B, TSC2, BHLHE40-AS1, RPS6KB2, ALDH3B1, MIR4491, NAA80,
JADE2, EID3, ABLIM3, HYAL3, MIEN1, SH2D6, CRYBG2, RN7SL636P, RFFL, CAPG, BHLHE40, IGF2BP3, MIR6864, PDGFC, SCAF1, MIR6791, CBX8, FLNB, ZFP36L1, ERCC1, CDC20, LINC00324, FBXL18, TMEM80, SEMA3C,
H1-0, SNORA21B, RN7SL341P, ERBB3, ARHGEF19-AS1, WFIKKN1, FIZ1, ARID3A, GPX4, HNRNPDL, PIP5KL1, MIR6865, ZBTB35, FAM131A, FOSB, MRPL24, LINC01843, TINAGL1, ENOPH1, PDK2, MIR6758, TTC31, PLEC, CCDC142, CIC,
SCNN1A, ZC3H12A, NFE2L3, TUFT1, LITATS1, DUSP28, MIR4505, BRICD5, POLR2E, RNA5SP492, MYC, PRCC, NTSR1, RN7SL346P, RNU6-157P, STAC3, ANXA3, LTK, RNU6-919P, CHMP2A, GPR137, ARHGEF28, TPX2, PLXNB2, NHERF2,
HNRNPA1, MIR6749, CBX5, ANKRD13D, TMEM105, PADI1, TFPI, TJP3, LINC01800, ZNF524, TMEM134, RRAS, SACK1C, LEKR1, FLNB-AS1, CDC42EP1, SNORD35A, MIR6124, ISG20L2, SNORD34, MIR3128, GCAT, CA11, EPS8L2, ZPLD1,
MANCR, SNORD43, METTL25B, SNORD33, MIR6807, RHOC, PVR, MIR4728, SYVN1, RPL3L, RNU6-140P, ABHD2, SNORD32A, CASC11, RNA5SP429, RN7SL66P, HM13, RNA5SP442, RPS11, HRC, FBXO31, RN7SL251P, CAPN5, CDKN1B, TMEM123,
LRP1, UNC13D, PIK3C2B, SEMA4B, HOXA1, RNU6-1093P, TIMM17B, MTHFD2L, ROM1, LINC00963, MIR554, C11orf91, PQBP1, ZNF217, UBE2M, MCL1, SH2D3A, MZF1-AS1, TEAD3, SCARB2, ZNRF3-AS1, NRGN, FAM47E, EPAS1, GNG3,
MICOS13, SNORD68, YBX2, ZNF3, PCED1B-AS1, VEGFB, PPP1CA, OAZ1, RPL13A, CA12, HOTAIRM1, PRSS8, JSRP1, SNORD35B, RNU6ATAC18P, RN7SL697P, MRPS10, HSD11B1L, RPL3, AJUBA, PPIL6, UNC93B1, STAMBPL1, PPFIA3, RNA5SP38,
DYNLT4, ARHGEF1, CCNL1, ERLN, RPL13, GNB2, ATP9A, C19orf73, EML3, MRPL53, GSTK1, CARNS1, RAB40C, BAIAP2-DT, BAIAP2, RNU7-26P, IGFLR1, SMPD2, GAPDH, LINC02029, UQCC3, PLK3, HOXB-AS3, COLCA1, LBHD1,
RNA5SP233, BSCL2, SLC25A10, TRIM28, LINC01970, U2AF1L4, PSENEN, LIN37, LBX2-AS1, ZYX, RNU4-1, MIR6892, PLEKHJ1, PDLIM5, RNU4-2, CDH1, MIR4444-1, BTBD19, RN7SKP145, LRRN4CL, UBXN1, APOLD1, MIR181C, FRY-AS1, HNRNPA3,
TMEM107, PIGC, SNORD12, ETV5, VPS18, ARHGEF2, RN7SL525P, TRABD2A, BAX, LFNG, SNORD12B, MET, FAAP100, SNORA57, KISS1R, PYCR1, EFNA1, MRPL12, CSKMT, ABCB11, LINC00479, RNF208, LBX2, MIR181D, C11orf98,
SF3A2, MRPL48, ABCA7, CALML3-AS1, CD79A, CYSRT1, PPP1R14D, RNF224, TLE1, ITGB1, ADAMTSL4-AS1, LINC00112, SBF2, LIPE, CCND1, MIR200CHG, STK39, PRR34, HPCAL1, MIR6789, MYRF, MIR200C, MIRLET7BHG, EMP1, LINC02410,
SLC16A3, MIR3175, SNORD12C, PRR34-AS1, ALOXE3, RN7SKP2, SLC34A3, MIR141, SH3BGRL3, PIM2, RNU6-880P, MIR26B, ATP1B1, TSPAN15, TNNI3, TRPM4, LINC01220, TMSB10, ARHGEF16, MIR4450, ATP8B1, HOTAIR, MIR614, MTIF3, ZNFX1,
IRF2BP1, MIR150, DUSP16, PTMA, LINC02015, ZG16B, CTDSP1, ZFAS1, NDUFS8, CERS2, PERM1, SLC10A3, HES7, MIR1244-1, B4GALT1-AS1, HOXC10, FAM174B, PITHD1, MIR6848, RN7SL174P, HOXC-AS3, TUBB4B, DNAJC4, KLF3-AS1, SNORD37,
VPS28, GDF11, EFNB2, ELOA-AS1, RN7SL151P, HSPH1, B4GALT1, PCF11, MLPH, HMBS, ID2-AS1, YOD1, H2AX, ATF4, HOXC11, HSP90AB1, CALML3, R3HDM4, RNU6-118P, PGPEP1, SPATA2L, SNORD118, KLF3, LRP11, DLL4,
HSPB6, MAP1LC3B, SLC50A1, PROSER3, SH3D19, ARHGAP29, SIRT4, S100A11, LINC02454, NELFB, SHROOM1, CTSD, NTRAS, RN7SL619P, SPRED2, DRC10, TPCN1, FAM110C, MMP7, STRN4, RUFY3, ITGB4, MIR1227, FRAT1, MYZAP,
GCOM1, PKM, RN7SL827P, ANXA9, MLST8, MICAL1, STAT6, GIPC1, SLC39A4, HOXC6, LINC00543, ISG20, SCARNA12, PEDS1, CHAC1, LGALS2, MIR4647, IRS2, MIR6805, CCL20, TSPAN5, PEDS1-UBE2V1, FGF9, CHD2, MIR7113,
LIN7B, HSPA5, EXT1, RNU6-66P, RNU6-784P, LINC01619, ACVR1, EEF2, FUT4, PIWIL4, KLF4, ABCG1, UBL4A, MOGS, ZBTB45, LURAP1L, FASTK, MIR191, STPG3-AS1, PKD2L1, NDUFAF3, ID2, AGO2, SP1, ANXA5,
MIR425, KRT13, KLK7, CYP1B1-AS1, TRIM25, SPTLC2, INTS1, BTG1, RPS19BP1, TMC5, ANXA13, DALRD3, RNU6-456P, RN7SL600P, ERICD, AEN, MIR196A2, FRY, EXPH5, RASEF, RN7SL704P, C3, CAPN12, VAV1, SNORD66,
UPP2, FRMD8, POLH-AS1, MIR4691, GIGYF1, GTF2IRD1, GADD45A, IGFL4, TRIM52, MVP, LINC00423, RNU6-247P, SACK1C-AS1, ERGIC1, VPS9D1-AS1, SOX12, RNU6-756P, VEZF1, PPP1R14A, IQCC, LTO1, DPP4, MYL12A, TRIM52-AS1, ANO3,
CCDC28B, RNU6-520P, GPBAR1, LINC01460, PER1, LINC01485, BICRA-AS1, MYRFL, EIF6, RNU7-14P, VPS11, FRAT2, MB21D2, MIR629, FKRP, CAPN10-DT, CAPN10, CIMIP2A, KLK6, LINC01637, RN7SL838P, RPL28, BEST2, RNU2-31P, STPG3,
RN7SL399P, SPINK1, MTFP1, DGAT1, BRAT1, AXIN2, RN7SL820P, RNA5SP192, LINC00973, AFF1, NTN4, PIP5K1C, DUSP5, MIR6797, FFAR4, DCDC2B, TMUB1, ECI1, MIR1208, VAMP2, TMEM238, CYP24A1, MYL12B, PAGR1, RNF215,
HAP1, TECR, PHB2, HIP1R, HDAC10, EMG1, CNBP, TRPT1, WDR18, PHLDA3, NXF1, DDB2, B3GAT3, CAPN8, PTPN6, TCP11L2, LINC02280, RNU6-564P, MIR4776-1, DAPK3, SPAG4, RN7SL473P, PKMYT1, SNORA80E, MIR6883,
DPM3, WSB2, CDC6, CDK5, SLC35B2, NUDT22, EEF1A2, LINC01270, HYOU1, PLP2, POU2AF3, NDOR1, TMEM203, G0S2, PCGF1, PRRT2, LINC01907, ZNF276, MCF2L-AS1, IRF2BPL, TGFBR3L, LINC00686, RNU6-11P, PGCKA1, ERP27,
H1-6, NXPH4, SPATA6L, UQCRHL, LINC02568, SMARCC2, ARHGAP9, MYADML2, MYH14, CEACAM6, PRR7-AS1, CLCN2, GRHL3, POLR2H, KAT8, PLPP6, RASSF6, PHYKPL, PPM1J, VPS9D1, NHERF1, TPRN, MIR3615, LPIN2, SLC4A2,
AGAP3, MIR6893, COL4A2-AS1, MIR3679, MID1IP1-AS1, RNU7-1, ARHGAP45, RNU1-133P, HOXC9, LONP1, CITED2, TRIM8, ACSL3, IGSF9, SOX9, PROC, MIR5581, CPNE7, CATSPERD, ARID2, ANO9
